GO term: hydrolase activity
Species: Candidozyma auris
Database: Gene Ontology annotations
Description: Catalysis of the hydrolysis of various bonds, e.g. C-O, C-N, C-C, phosphoric anhydride bonds, etc.
Identifier: GO:0016787
Parent terms: is a catalytic activity
Child terms with annotated genes: peptidase activity (171); hydrolase activity, acting on ester bonds (213); hydrolase activity, acting on glycosyl bonds (70); hydrolase activity, acting on ether bonds (1); hydrolase activity, acting on carbon-nitrogen (but not peptide) bonds (53); hydrolase activity, acting on acid anhydrides (304); hydrolase activity, acting on carbon-carbon bonds (1); serine hydrolase activity (34); hydrolase activity, acting on carbon-sulfur bonds (1); palmitoyl hydrolase activity (2)
Aspect: molecular function
Further genes annotated only to more specific terms: 766
Evidence codes: IEA electronic annotation

Genes annotated directly: enables, IEA (149):
- CJI97_003243
- B9J08_000442
- CJI97_005224
- B9J08_001260
- CJI97_001668
- CJI97_000671
- CJI97_002503
- CJI97_005701
- B9J08_001613
- B9J08_003983
- B9J08_001124
- CJI97_003755
- B9J08_003581
- CJI97_004568
- CJI97_001871
- CJI97_001697
- B9J08_000719
- B9J08_003541
- B9J08_002577
- CJI97_002413
- GLC7 (type 1 serine/threonine-protein phosphatase catalytic subunit GLC7)
- CJI97_003173
- CJI97_000510
- CJI97_001389
- B9J08_001295
- CJI97_005034
- CJI97_002770
- CJI97_003839
- B9J08_002106
- CJI97_004480
- CJI97_005270
- CJI97_005557
- B9J08_001063
- B9J08_004884
- B9J08_002126
- CJI97_005494
- CJI97_002317
- CJI97_001202
- CJI97_001868
- B9J08_003767
- CJI97_005707
- CJI97_004052
- B9J08_003156
- B9J08_001752
- CJI97_005320
- CJI97_004014
- CJI97_001482
- CJI97_004638
- CJI97_003654
- CJI97_004701
- CJI97_005112
- CJI97_002605
- B9J08_000674
- CJI97_001696
- B9J08_002717
- CJI97_003084
- B9J08_001402
- CJI97_000110
- CJI97_004420
- B9J08_004357
- CJI97_005347
- B9J08_005209
- B9J08_000912
- B9J08_005028
- CJI97_001201
- CJI97_001059
- B9J08_005140
- CJI97_000720
- CJI97_000632
- CJI97_004527
- CJI97_000930
- CJI97_001183
- CJI97_002281
- B9J08_004463
- CJI97_004019
- CJI97_002121
- CJI97_000043
- CJI97_004293
- CJI97_001266
- CJI97_004598
- CJI97_003936
- B9J08_003971
- CJI97_003869
- CJI97_005415
- CJI97_002564
- CJI97_002551
- CJI97_004040
- B9J08_003864
- CJI97_005050
- CJI97_001521
- CJI97_000042
- CJI97_003458
- CJI97_000925
- B9J08_001403
- B9J08_000509
- CJI97_003126
- B9J08_001833
- B9J08_002090
- CJI97_002494
- B9J08_005332
- CJI97_000845
- CJI97_001346
- CJI97_000218
- B9J08_000362
- B9J08_003383
- CJI97_002297
- CJI97_003760
- CJI97_003614
- CJI97_002075
- B9J08_005264
- CJI97_003850
- CJI97_002094
- B9J08_000216
- CJI97_004441
- B9J08_005411
- B9J08_005474
- B9J08_003797
- B9J08_004967
- CJI97_001543
- B9J08_003680
- B9J08_001944
- B9J08_002325
- B9J08_000907
- B9J08_000480
- B9J08_005238
- CJI97_005117
- CJI97_002099
- CJI97_000480
- CNA1
- B9J08_001614
- B9J08_003838
- B9J08_001903
- CJI97_003228
- CJI97_005292
- B9J08_002328
- CJI97_000676
- CJI97_001310
- CJI97_000683
- B9J08_000630
- CJI97_001108
- B9J08_004751
- CJI97_000980
- CJI97_002211
- CJI97_004005
- CJI97_000462
- B9J08_003013
- B9J08_001890
- CJI97_004189
- CJI97_005480
